# knee flexion contracture

Organism: Homo sapiens
Source: Harmonizome dataset HPO Gene-Disease Associations
Set type: phenotype
Association: gene-phenotype associations by mapping disease genes to disease phenotypes
Measurement: association by data aggregation

A bent (flexed) knee joint that cannot be straightened actively or passively. (Human Phenotype Ontology, HP_0006380)

Genes (25):
- KAT6B (lysine acetyltransferase 6B)
- ZBTB20 (zinc finger and BTB domain containing 20)
- FBN2 (fibrillin 2)
- MYH3 (myosin heavy chain 3)
- PIK3R2 (phosphoinositide-3-kinase regulatory subunit 2)
- SRD5A3 (steroid 5 alpha-reductase 3)
- PLOD2 (procollagen-lysine,2-oxoglutarate 5-dioxygenase 2)
- PTDSS1 (phosphatidylserine synthase 1)
- DPM1 (dolichyl-phosphate mannosyltransferase subunit 1, catalytic)
- C19orf12 (chromosome 19 open reading frame 12)
- SCARF2 (scavenger receptor class F member 2)
- PTH1R (parathyroid hormone 1 receptor)
- ERCC6 (ERCC excision repair 6, chromatin remodeling factor)
- LIFR (LIF receptor subunit alpha)
- TRPV4 (transient receptor potential cation channel subfamily V member 4)
- GJB2 (gap junction protein beta 2)
- TPM2 (tropomyosin 2)
- BICD2 (BICD cargo adaptor 2)
- RNU4ATAC (RNA, U4atac small nuclear)
- PIEZO2 (piezo type mechanosensitive ion channel component 2)
- ESCO2 (establishment of sister chromatid cohesion N-acetyltransferase 2)
- BAG3 (BAG cochaperone 3)
- CPT2 (carnitine palmitoyltransferase 2)
- DDR2 (discoidin domain receptor tyrosine kinase 2)
- FLNA (filamin A)

Link: http://compbio.charite.de/hpoweb/showterm?id=HP:0006380
